microRNA set: astrocyte development
Species: Mus musculus
Database: miEAA, miRPathDB GO Biological process mature

microRNAs (3):
- mmu-miR-1948-3p
- mmu-miR-1949
- mmu-miR-568
